Organism: Schizosaccharomyces pombe
Source: PomBase single-locus phenotype annotations

Genes whose perturbation gives this phenotype (1):
- cbp1 (ARS-binding protein Cbp1): cbp1delta (deletion, Other) PMID:40132111

Further genes annotated to more specific terms (5):
dbl2, hrp1, hrp3, nap1, sfh1

Phenotype: increased nucleosome occupancy
A cellular process phenotype observed in the vegetative growth phase of the life cycle in which nucleosome occupancy is higher than normal at one or more specific sites. Nucleosome occupancy measures the tendency for DNA in a given region to be packaged into nucleosomes.
Identifier: FYPO:0007655
Synonyms: increased nucleosome occupancy during vegetative growth
Parent terms: is a abnormal nucleosome positioning
Child terms with annotated genes: increased nucleosome occupancy at transcription start site (4); increased nucleosome occupancy at CENP-A boundary (1)
